Organism: Escherichia coli K-12
Source: Gene Ontology annotations
Aspect: biological process
Evidence codes: IBA biological aspect of ancestor

Genes annotated directly (1):
- lapC (lipopolysaccharide signal transducer LapC): involved in, IBA

GO term: heparan sulfate proteoglycan catabolic process
The chemical reactions and pathways resulting in the breakdown of heparan sulfate proteoglycans, which consist of a core protein linked to a heparan sulfate glycosaminoglycan. The heparan sulfate chain is composed of the repeating disaccharide unit beta-(1,4)-N-acetyl-D-glucosamine-alpha-(1,4)-hexuronic acid, the former being either sulfated or deacetylated on its amino group as well as sulfated on one of its hydroxyl groups, and the latter being a mixture of sulfated and nonsulfated D-glucuronic and L-iduronic acids.
Identifier: GO:0030200
Synonyms: heparan sulfate proteoglycan breakdown; heparan sulfate proteoglycan catabolism; heparan sulfate proteoglycan degradation; heparan sulphate proteoglycan catabolic process; heparan sulphate proteoglycan catabolism
Parent terms: is a proteoglycan catabolic process; is a heparan sulfate proteoglycan metabolic process
